# ErbB-2 class receptor binding

Organism: Macaca mulatta
Source: Gene Ontology annotations
Aspect: molecular function
Evidence codes: IEA electronic annotation

Binding to a protein-tyrosine kinase receptor Neu/ErbB-2/HER2.

Genes annotated directly (1):
- CDK5 (cyclin dependent kinase 5): enables, IEA

Identifier: GO:0005176
Synonyms: HER2 receptor binding; Neu receptor binding
Parent terms: is a signaling receptor binding
